# IPO11

Organism: Homo sapiens
Source: Enrichr library BioPlex 2017
Set type: proteins that physically interact with the named protein or belong to its complex
Resource: http://bioplex.hms.harvard.edu/

Genes (16):
PACC1, CD70, COMTD1, PNKD, BSG, CHRM4, FZD10, HTR2C, ADORA3, SLC15A1, APLNR, TNFSF13B, IL13RA2, SIGLECL1, OPRM1, SCN2B
